Organism: Xenopus tropicalis
Source: Alliance of Genome Resources disease annotations
Evidence codes: IEA electronic annotation

Associated genes (1):
- esr-5 (bHLH-WRPW transcription factor ESR-5): implicated via orthology, IEA based on HES7 (Hsa), Hes7 (Mmu)

Disease: spondylocostal dysostosis 4
A spondylocostal dysostosis that has material basis in heterozygous or compound homozygous mutation in the HES7 gene on chromosome 17p13.1.
Identifier: DOID:0112364
Synonyms: HES7-RELATED CONDITION; SCDO4; spondylocostal dysostosis 4, autosomal recessive
Parent terms: is a Spondylocostal Dysostosis, Autosomal Recessive
